Organism: Homo sapiens
Source: TransmiR v3, ChIP-seq

Level 1: binding at a predicted promoter (11):
- hsa-mir-10396b
- hsa-mir-10401
- hsa-mir-12136
- hsa-mir-3648-1
- hsa-mir-3978
- hsa-mir-4773-2
- hsa-mir-652
- hsa-mir-6724-1
- hsa-mir-6724-2
- hsa-mir-6724-3
- hsa-mir-6724-4

Level 2: binding at a promoter supported by high-throughput data (1):
- hsa-mir-6846

Transcription factor: CAVIN1 (caveolae associated protein 1)
